# GO0004535 poly a specific ribonuclease activity

Organism: Mus musculus
Source: miEAA, miRWalk GO mature

microRNAs (1):
mmu-miR-17-5p
